Organism: Arabidopsis thaliana
Source: AGRIS AtRegNet

Confirmed direct targets, PMID 25533953 (1):
LAC17

Transcription factor: AT3G60580
